Organism: Rattus norvegicus
Source: miEAA, miRBase Cluster precursor

microRNAs (43):
- rno-mir-1193
- rno-mir-134
- rno-mir-154
- rno-mir-299a
- rno-mir-299b
- rno-mir-300
- rno-mir-3072
- rno-mir-323
- rno-mir-329
- rno-mir-3576
- rno-mir-3578
- rno-mir-3579
- rno-mir-3592
- rno-mir-3595
- rno-mir-369
- rno-mir-376a
- rno-mir-376b
- rno-mir-376c
- rno-mir-377
- rno-mir-379
- rno-mir-380
- rno-mir-381
- rno-mir-382
- rno-mir-409a
- rno-mir-409b
- rno-mir-410
- rno-mir-411
- rno-mir-412
- rno-mir-485
- rno-mir-487b
- rno-mir-494
- rno-mir-495
- rno-mir-496
- rno-mir-539
- rno-mir-541
- rno-mir-543
- rno-mir-544
- rno-mir-6331
- rno-mir-666
- rno-mir-667
- rno-mir-668
- rno-mir-679
- rno-mir-758

microRNA set: chr6 133857700 133898905
